Compound: ESOMEPRAZOLE SODIUM
Species: Homo sapiens
Database: DGIdb

Targets (5):
- CYP2C19 (cytochrome P450 family 2 subfamily C member 19): FDA
- STAT6 (signal transducer and activator of transcription 6): PharmGKB
- ATP4B (ATPase H+/K+ transporting subunit beta): inhibitor; ChEMBL
- ATP4A (ATPase H+/K+ transporting subunit alpha): inhibitor; ChEMBL, GuideToPharmacology, TEND, TdgClinicalTrial
- CYP3A5 (cytochrome P450 family 3 subfamily A member 5): PharmGKB
